Organism: Homo sapiens
Source: ChEA3 tissue library, prostate
Content: genes co-expressed with the factor in samples of this tissue

Co-expressed genes (300):
ATG2B, UBR5, ARFGEF1, WDFY3, CHD6, DENND4C, AFF1, BLTP1, MAGI1, KAT6A, ZNF462, KMT2C, N4BP2, VPS13B, ZNF704, PHF3, PPP1R9A, HERC1, BIRC6, UTY, BRAF, DYRK1A, USF3, VPS13C, SMARCA2,
RAPGEF6, CPLANE1, ZNF680, RBM12B, CCSER1, ATP8A1, SLC9A7, BRWD1, ADGRV1, MON2, UBR3, RANBP2, MGA, HELZ, RNF19A, TET2, ZNF649, SCAI, DOCK4, ZNF91, BTF3P12, UNC13B, UBN2, MAML3, SH3RF1,
PIKFYVE, CPEB4, ERCC6L2, DENND11, TNRC6B, PCMTD1, LATS1, RB1CC1, TSC1, UTRN, ZNF43, SPIDR, ARFGEF3, SYNRG, CLASP2, ZNF606, DMXL1, FNIP1, TTC3, DOP1B, CENPC, LIG3, CCDC186, SKIC3, ZNF780B,
NSD3, GOLGB1, SPG11, ZNF254, RALGAPA1, SLX4IP, ARHGEF38, TUT7, XRN1, ZNF736, ZNF451, ZDHHC21, ZNF652, SETX, NIPAL2, ZNF844, ZNF708, SCAF8, ZNF141, ZNF264, NCOR1, SBF2, MED13L, TRAPPC11, NBEA,
DENND4A, NF1, ZNF808, NAALADL2, DPY19L3, CEP350, SLCO5A1, ZKSCAN1, RICTOR, STEAP2, FBXO25, CFAP69, ZNF782, ZNF407, SNX13, ZNF528, OGT, DOP1A, KMT5B, ALMS1, ATP11B, ZNF417, LONRF2, MYO9A, USP34,
MKLN1, ATXN7L1, PALS2, RLIM, SPICE1, SLC10A5, ZNF737, ZFYVE16, TRPM7, PCDHB11, LNPEP, GARRE1, ECPAS, ZNF236, RBM47, ZBTB44, SASH1, SECISBP2L, MPDZ, FRYL, BPTF, STAU2, AFF4, ZNF226, JMY,
GARNL3, ZNF577, AKAP9, FZD3, USP9Y, ZNF253, SENP6, ESCO1, NR2C2, ARHGEF12, PATJ, ZNF493, ZNF431, PARD3B, SETD5, ARHGAP32, NEDD4L, DIAPH2, COLEC12, AR, RBM33, USP9X, PTPN13, ANKRD17, TMEM106B,
GIGYF2, ACVR2B, RC3H1, ZNF440, CAPN7, ZNF621, RAPGEF2, CDY4P, GRK3, SETD2, FBXL20, TAOK1, PCNX4, ATM, SMAD4, C8orf34, EP300, VCPIP1, SON, PHC3, RBL2, TAB3, MRTFB, SGMS1, KDM4C,
ZNF160, ARHGAP28, CCDC144BP, INO80D, ZNF507, NHLRC2, ASTN2, ARHGAP12, TBCK, CLCN3, ATRX, LRBA, RALGAPA2, TULP4, RGPD5, NFIB, KIDINS220, CRYBG3, MAPKAPK5, CBR4, STX17, HOOK3, HERC2P9, ZNF529, ARID2,
GCC2, ZNF615, GOLGA4, ZNF721, BEND4, ACOX1, PTCH1, ZFX, ZNF677, ZNF776, KANSL1, DIP2A, EXPH5, DLGAP1, COBLL1, ANKRD28, HMGB1P41, SFT2D2, RALGPS1, ZNF33B, BCOR, LIMS1, EIF2AK2, MBTD1, ZNF880,
MIOS, ATXN7, HLCS, TOP2B, HIPK2, RELCH, TDRD1, ELF2, BLOC1S6, ASH1L, FRK, RFX3, ZNF506, RANBP3L, VPS54, CDK13, PLCB1, GOSR1, KDM3B, RANBP17, ZNF667, RP11-255H23.2, GRHL2, PCCA, SERINC5,
MBD5, ZNF549, TXNDC16, RP1-106C24.1, GFPT1, LRRC37A4P, SNTB2, TERF1, ARHGEF7, ZDHHC17, ZNF268, KPNA5, ATXN2, ZNF559, TRIP11, CDKL5, ZNF613, FOXO3, ZNF426, KIF5C, TAF1, FBXL4, ZNF320, KIAA1217, NFAT5

Transcription factor: NCOA2 (nuclear receptor coactivator 2)
